Compound: WAY-326204
Species: Homo sapiens
Database: Probes & Drugs

Targets (5):
- RAB9A (RAB9A, member RAS oncogene family): biochemical pActivity 5.6
- SMN1 (survival of motor neuron 1, telomeric): biochemical pActivity 4.9
- TDP1 (tyrosyl-DNA phosphodiesterase 1): biochemical pActivity 4.45
- ALDH1A1 (aldehyde dehydrogenase 1 family member A1): biochemical pActivity 5.0
- NPC1 (NPC intracellular cholesterol transporter 1): biochemical pActivity 5.45
